Organism: Homo sapiens
Source: Harmonizome
Disease-gene interactions from manually curated literature

SLC25A20 (Carnitine-Acylcarnitine Translocase Deficiency; Carnitine-acylcarnitine translocase (CACT) deficiency is a life-threatening, inherited disorder of fatty acid oxidation which usually presents in the neonatal period with severe hypoketotic hypoglycemia, hyperammonemia, cardiomyopathy and/or arrhythmia, hepatic dysfunction, skeletal muscle weakness, and encephalopathy. (Orphanet Rare Disease Ontology, Orphanet_159))
HBB, HBA1, HBA2 (Heinz Body Anemias)
RUNX2 (Stomatognathic System Abnormalities)
THAS (Hernia, Ventral)
ALDH2, MYL1, TNNT2, GOT2, SPP1, ADRB2 (Heart Injuries)
TSEN54 (Pontocerebellar Hypoplasia Type 2A; NT MGI. (Human Disease Ontology, DOID_0060267))
MPV17, TK2, SUCLA2, DGUOK (MITOCHONDRIAL DNA DEPLETION SYNDROME 3 (HEPATOCEREBRAL TYPE))
CYP2R1 (Vitamin D Hydroxylation-Deficient Rickets, Type 1B)
SECISBP2 (Thyroid Hormone Metabolism, Abnormal)
PLEC (Epidermolysa bullosa simplex and limb girdle muscular dystrophy)
L1CAM (MASA (Mental Retardation, Aphasia, Shuffling Gait, Adducted Thumbs) Syndrome)
IL1B, ARG1, AHR, NOS2 (Silicosis; A pneumoconiosis that is an inflammation and scarring of the uper lobes of the lungs causing nodular lesions resulting from inhalation of silica, quartz or slate particles. (Human Disease Ontology, DOID_10325))
SCN9A (Indifference to Pain, Congenital, Autosomal Recessive)
TBXAS1 (Ghosal Hematodiaphyseal Dysplasia)
HTX3 (Heterotaxy, Visceral, 3, Autosomal)
MMP1, COL7A1 (Epidermolysis Bullosa Dystrophica)
IRAK4 (IRAK4 Deficiency)
HK1 (Neuropathy, hereditary motor and sensory, Russe type)
AIS3 (AUTOIMMUNE DISEASE, SUSCEPTIBILITY TO, 3)
RECQL4 (Craniosynostosis radial aplasia syndrome)
VDR (Genetic Diseases, Inborn)
PDSS2, PDSS1, COQ9, COQ2, APTX, COQ8A (COENZYME Q10 DEFICIENCY, PRIMARY, 1)
TNNT2 (Cardiomyopathy, Dilated, 1D)
POMC (Aortic Stenosis, Subvalvular)
DFNB62 (Deafness, Autosomal Recessive 62)
CTRCT25 (Cataract, Central Saccular, With Sutural Opacities)
HDPA (Hodgkin disease, X-linked pseudoautosomal)
ANG (Amyotrophic Lateral Sclerosis 9; A type of ALS caused_by mutation located_in ANG gene located_in chromosome 14. (Human Disease Ontology, DOID_0060200))
FIG4 (Charcot-Marie-Tooth Disease, Type 4j)
NSD1 (Weaver syndrome; OMIM mapping confirmed by DO. [LS]. (Human Disease Ontology, DOID_14731))

Collection: CTD Gene-Disease Associations
